ammonium transport (GO:0015696)
Danio rerio, FishEnrichr library GO Biological Process GeneRIF Predicted zscore

Set type: genes predicted for the term from their co-expression with genes already linked to it

Genes (79):
aldh1a3 appa appb arhgap1 atoh1a atp1a1a.5 atp2b1a atp6v0cb atp6v1aa atp6v1b2b c1qtnf4 cacna1ab cacng2a camk1da ccdc136b cdc14aa clstn1 cntn1b cplx2a crhb dmxl2 elovl4b erbb3b fgf10a fgf10b
foxj1a fscn2b gabrb2a gata3 gatd3l gfi1aa gfi1ab gja1b glra1 hnf1ba hoxb8a hs3st3l inab kcng4b kif1b lmo7b lrp2a mapk8ip3 mavs mlc1 mtbl myo6b ndrg1b ndrg4 neurod1
olfm1a opn1lw1 opn4.1 otol1a pax2a pax8 pcsk5a pde6c pgk1 prnpa pth2 rbm24a rbp3 rho s100b scn8aa six1b slc12a3 slc1a2b slc4a2a slc4a4a snap25a sptan1 synj1 tbx2b
thrb ush1c wnt9b zbtb4
